negative regulation of skeletal muscle satellite cell proliferation
Homo sapiens, Gene Ontology annotations

Any process that stops, prevents or reduces the frequency, rate or extent of satellite cell proliferation.

Identifier: GO:1902723
Synonyms: down regulation of satellite cell proliferation; down-regulation of satellite cell proliferation; downregulation of satellite cell proliferation
Parent terms: is a regulation of skeletal muscle satellite cell proliferation; is a negative regulation of skeletal muscle cell proliferation
Regulates: negatively regulates skeletal muscle satellite cell proliferation
Aspect: biological process
Evidence codes: IBA biological aspect of ancestor; IEA electronic annotation; ISS sequence or structural similarity

Genes annotated directly (4):
- SIX5 (SIX homeobox 5): involved in, IEA
- MSTN (myostatin): involved in, ISS
- EPHB1 (EPH receptor B1): involved in, ISS; IEA
- AKIRIN1 (akirin 1): involved in, ISS; IBA; IEA
